Organism: Nakaseomyces glabratus CBS 138
Source: Gene Ontology annotations
Aspect: biological process
Evidence codes: IEA electronic annotation

Genes annotated directly (2):
- CAGL0B04675g: acts upstream of or within, IEA
- CAGL0H03949g: acts upstream of or within, IEA

Further genes annotated to more specific terms (8):
CAGL0L10120g CAGL0J02200g CAGL0D06182g CAGL0L02277g CAGL0G09317g CAGL0M03751g CAGL0E02585g CAGL0H04411g

GO term: RNA surveillance
A process that identifies and degrades defective or aberrant RNAs.
Identifier: GO:0071025
Synonyms: aberrant RNA catabolic process; RNA quality control
Parent terms: is a RNA catabolic process
Child terms with annotated genes: nuclear RNA surveillance (7); tRNA surveillance (1)
